# Duration of sleep

Organism: Homo sapiens
Source: DisGeNET, all sources
Class: Finding

Score 0.1 to 0.3 (104):
CDC25C COL4A1 DAB1 DPYD DRD2 EGR2 GNAO1 GRM5 HCRTR2 FADS1 SMAD5 MAPT MAX MEIS1 NOVA1 PAM PBX3 PCCB PDE4B PIN1 PPP2R3A PTPRJ RGS16 RTN1 SCN1A
SLC6A3 SLC8A1 TCF4 TRPC6 PAX8 MLLT10 MAD1L1 GBF1 BTRC ZMYM4 MMP20 FADS2 GTPBP1 PUM1 SRGAP3 ABCC9 PATJ COG5 CCT6B TNIK CUL9 CAMTA1 LMOD1 USP49 MYRIP
AUTS2 ERC2 HSD17B12 KDM3B RBFOX1 CHCHD3 BANK1 BCAP29 TRPC7 SLC39A8 PCDH15 FTO MAPKAP1 JHY SEMA6D CTC1 PABPC1L OLFM2 FOXP2 BTBD9 SCAND3 SGCZ MACROD2 ISM1 PRIMA1
SMYD1 LINC00635 SLC66A1LP PLPPR5 GLIS3 MPZL3 HACD2 KSR2 LINC00636 MMAB SLC35F4 SHISA6 GUCY2EP LINC01122 LINC00243 HAS2-AS1 PAX8-AS1 SLC8A1-AS1 SEMA3F-AS1 ACTG1P22 LINC00240 EPCAM-DT SAMMSON LINC01876 SCN1A-AS1
LINC02210-CRHR1 LINC01982 LINC01911 LINC02742

UMLS: C0424574
